Set: DG(22:6(4Z,7Z,10Z,13Z,16Z,19Z)/18:4(6Z,9Z,12Z,15Z)/0:0)
Species: Homo sapiens
Database: Harmonizome dataset HMDB Metabolites of Enzymes
Link: http://www.hmdb.ca/metabolites/HMDB07773
Set type: metabolite
Association: protein-metabolite associations by manual literature curation
Measurement: association by literature curation

Genes (120):
- AGK (acylglycerol kinase)
- AKAP13 (A-kinase anchoring protein 13)
- ARAF (A-Raf proto-oncogene, serine/threonine kinase)
- ARHGAP29 (Rho GTPase activating protein 29)
- ARHGAP45 (Rho GTPase activating protein 45)
- ARHGEF2 (Rho/Rac guanine nucleotide exchange factor 2)
- ARHGEF28 (Rho guanine nucleotide exchange factor 28)
- AWAT1 (acyl-CoA wax alcohol acyltransferase 1)
- AWAT2 (acyl-CoA wax alcohol acyltransferase 2)
- BRAF (B-Raf proto-oncogene, serine/threonine kinase)
- CDC42BPA (CDC42 binding protein kinase alpha)
- CDC42BPB (CDC42 binding protein kinase beta)
- CDC42BPG (CDC42 binding protein kinase gamma)
- CDIPT (CDP-diacylglycerol--inositol 3-phosphatidyltransferase)
- CDS1 (CDP-diacylglycerol synthase 1)
- CDS2 (CDP-diacylglycerol synthase 2)
- CEL (carboxyl ester lipase)
- CHN1 (chimerin 1)
- CHN2 (chimerin 2)
- CHPT1 (choline phosphotransferase 1)
- CIT (citron rho-interacting serine/threonine kinase)
- DAGLA (diacylglycerol lipase alpha)
- DAGLB (diacylglycerol lipase beta)
- DEF8 (differentially expressed in FDCP 8 homolog)
- DGAT1 (diacylglycerol O-acyltransferase 1)
- DGAT2 (diacylglycerol O-acyltransferase 2)
- DGAT2L6 (diacylglycerol O-acyltransferase 2 like 6)
- DGKA (diacylglycerol kinase alpha)
- DGKB (diacylglycerol kinase beta)
- DGKD (diacylglycerol kinase delta)
- DGKE (diacylglycerol kinase epsilon)
- DGKG (diacylglycerol kinase gamma)
- DGKH (diacylglycerol kinase eta)
- DGKI (diacylglycerol kinase iota)
- DGKK (diacylglycerol kinase kappa)
- DGKQ (diacylglycerol kinase theta)
- DGKZ (diacylglycerol kinase zeta)
- GAL3ST1 (galactose-3-O-sulfotransferase 1)
- GMIP (GEM interacting protein)
- KSR1 (kinase suppressor of ras 1)
- KSR2 (kinase suppressor of ras 2)
- LIPC (lipase C, hepatic type)
- LIPE (lipase E, hormone sensitive type)
- LIPF (lipase F, gastric type)
- LIPG (lipase G, endothelial type)
- LPL (lipoprotein lipase)
- MOGAT1 (monoacylglycerol O-acyltransferase 1)
- MOGAT2 (monoacylglycerol O-acyltransferase 2)
- MOGAT3 (monoacylglycerol O-acyltransferase 3)
- MYO9A (myosin IXA)
- MYO9B (myosin IXB)
- PCYT1A (phosphate cytidylyltransferase 1A, choline)
- PDZD8 (PDZ domain containing 8)
- PGS1 (phosphatidylglycerophosphate synthase 1)
- PITPNM1 (phosphatidylinositol transfer protein membrane associated 1)
- PLCB1 (phospholipase C beta 1)
- PLCB2 (phospholipase C beta 2)
- PLCB3 (phospholipase C beta 3)
- PLCB4 (phospholipase C beta 4)
- PLCD1 (phospholipase C delta 1)
- PLCD3 (phospholipase C delta 3)
- PLCD4 (phospholipase C delta 4)
- PLCE1 (phospholipase C epsilon 1)
- PLCG1 (phospholipase C gamma 1)
- PLCG2 (phospholipase C gamma 2)
- PLCH1 (phospholipase C eta 1)
- PLCH2 (phospholipase C eta 2)
- PLCZ1 (phospholipase C zeta 1)
- PLEKHM1 (pleckstrin homology and RUN domain containing M1)
- PLEKHM1P1 (pleckstrin homology and RUN domain containing M1 pseudogene 1)
- PLEKHM3 (pleckstrin homology domain containing M3)
- PLPP1 (phospholipid phosphatase 1)
- PLPP2 (phospholipid phosphatase 2)
- PLPP3 (phospholipid phosphatase 3)
- PNLIP (pancreatic lipase)
- PNLIPRP1 (pancreatic lipase related protein 1)
- PNLIPRP2 (pancreatic lipase related protein 2 (gene/pseudogene))
- PNLIPRP3 (pancreatic lipase related protein 3)
- PNPLA2 (patatin like domain 2, triacylglycerol lipase)
- PNPLA3 (patatin like domain 3, 1-acylglycerol-3-phosphate O-acyltransferase)
- PNPLA4 (patatin like domain 4, phospholipase and triacylglycerol lipase)
- PRKCA (protein kinase C alpha)
- PRKCB (protein kinase C beta)
- PRKCD (protein kinase C delta)
- PRKCE (protein kinase C epsilon)
- PRKCG (protein kinase C gamma)
- PRKCH (protein kinase C eta)
- PRKCI (protein kinase C iota)
- PRKCQ (protein kinase C theta)
- PRKCZ (protein kinase C zeta)
- PRKD1 (protein kinase D1)
- PRKD2 (protein kinase D2)
- PRKD3 (protein kinase D3)
- RACGAP1 (Rac GTPase activating protein 1)
- RAF1 (Raf-1 proto-oncogene, serine/threonine kinase)
- RAPGEF2 (Rap guanine nucleotide exchange factor 2)
- RASGRP1 (RAS guanyl releasing protein 1)
- RASGRP2 (RAS guanyl releasing protein 2)
- RASGRP3 (RAS guanyl releasing protein 3)
- RASGRP4 (RAS guanyl releasing protein 4)
- RASSF1 (Ras association domain family member 1)
- RASSF5 (Ras association domain family member 5)
- ROCK1 (Rho associated coiled-coil containing protein kinase 1)
- ROCK2 (Rho associated coiled-coil containing protein kinase 2)
- SGMS1 (sphingomyelin synthase 1)
- SGMS2 (sphingomyelin synthase 2)
- SNTG1 (syntrophin gamma 1)
- STAC (SH3 and cysteine rich domain)
- STAC2 (SH3 and cysteine rich domain 2)
- STAC3 (SH3 and cysteine rich domain 3)
- TNS2 (tensin 2)
- TRPC3 (transient receptor potential cation channel subfamily C member 3)
- TRPC6 (transient receptor potential cation channel subfamily C member 6)
- TRPC7 (transient receptor potential cation channel subfamily C member 7)
- UNC13A (unc-13 homolog A)
- UNC13B (unc-13 homolog B)
- UNC13C (unc-13 homolog C)
- VAV1 (vav guanine nucleotide exchange factor 1)
- VAV2 (vav guanine nucleotide exchange factor 2)
- VAV3 (vav guanine nucleotide exchange factor 3)
